polyphosphate
Homo sapiens, Harmonizome dataset GeneRIF Biological Term Annotations

Set type: biological term
Association: gene-biological term associations from literature-supported statements describing functions of genes
Measurement: association by literature curation

Genes (16):
IPMK, RUNX2, INPPL1, IP6K2, F2, NADK2, PHETA2, VWF, FGF2, NUDT4, NR5A1, IP6K1, PHETA1, GP1BA, INPP1, OCRL
